desmosome assembly
Danio rerio, Gene Ontology annotations

A cellular process that results in the aggregation, arrangement and bonding together of a set of components to form a desmosome. A desmosome is a patch-like intercellular junction found in vertebrate tissues, consisting of parallel zones of two cell membranes, separated by an space of 25-35 nm, and having dense fibrillar plaques in the subjacent cytoplasm.

Identifier: GO:0002159
Parent terms: is a desmosome organization; is a cell-cell junction assembly
Aspect: biological process
Evidence codes: IMP mutant phenotype

Genes annotated directly (2):
- dsc2l (desmocollin 2 like): acts upstream of or within, IMP PMID:22235774
- dsg2.1 (desmoglein 2, tandem duplicate 1): acts upstream of or within, IMP PMID:22235774
